Highly expressed in iPSC fibroblast
Homo sapiens, miEAA, Cellular miRNAome Highly expressed mature

microRNAs (18):
- hsa-miR-302a-3p
- hsa-miR-22-3p
- hsa-miR-92b-3p
- hsa-miR-191-5p
- hsa-miR-373-3p
- hsa-miR-99b-5p
- hsa-miR-302a-5p
- hsa-miR-302d-3p
- hsa-miR-10a-5p
- hsa-miR-26a-5p
- hsa-miR-372-3p
- hsa-miR-302b-3p
- hsa-miR-27a-3p
- hsa-miR-182-5p
- hsa-miR-92a-3p
- hsa-miR-148a-3p
- hsa-miR-21-5p
- hsa-miR-371a-5p
